mitotic spindle organization (GO:0007052)
Drosophila melanogaster, FlyEnrichr library GO Biological Process 2018

Set type: genes annotated to a Gene Ontology biological process

Genes (73):
alphaTub67C asp aurA aurB ball BuGZ CG32318 CG9286 chb Chro cv-c DCTN2-p50 del Det dgt3 dgt4 dgt5 dgt6 Dhc64C Diap1 Diap2 dpa Eb1 feo gammaTub23C
gammaTub37C Grip128 Grip163 Grip75 Grip84 Grip91 Invadolysin Klp10A Klp3A Klp61F Klp67A Lkb1 mars mei-38 mgr Mob4 msd5 msps mst Mgtor ncd Non1 Non2 Non3 Ns1
nudE Orc2 Orc5 Patronin pav PCNA pont Rok sau Slik ssp6 ssp7 sub Sumo t-Grip84 t-Grip91 tacc Tap42 TER94 Vhl Vps33B Wdr62 wisp
